prostaglandin D receptor activity
Gallus gallus, Gene Ontology annotations

Combining with prostaglandin D (PGD(2)) to initiate a change in cell activity.

Identifier: GO:0004956
Synonyms: PGD(2) receptor activity
Parent terms: is a prostaglandin receptor activity
Aspect: molecular function
Evidence codes: IBA biological aspect of ancestor

Genes annotated directly (1):
- LOC107051813 (prostaglandin D2 receptor-like): enables, IBA
